Organism: Homo sapiens
Source: Human Phenotype Ontology gene annotations

Genes with this phenotype in their diseases (1):
- GLMN (glomulin): Glomuvenous malformation (ORPHA:83454, very rare)

Phenotype: Oral mucosa nodule
A palpable, solid lesion greater than 5mm in diameter that is located in the mucosa of the mouth.
Identifier: HP:0031445
Parent terms: is a Abnormal oral mucosa morphology
